Relations of Homo sapiens CHI3L1 in curated interaction databases, through Pathway Commons

CHI3L1 interacts with ATP6AP2 (BioGRID) [PMID 33961781]; BABAM2 (IntAct/BioGRID) [PMID 26186194, 28514442, 33961781]; CALR (IntAct/BioGRID) [PMID 28514442]; CCR1 (BioGRID) [PMID 33961781]; CD55 (IntAct/BioGRID) [PMID 26186194, 28514442, 33961781]; DDHD2 (IntAct/BioGRID) [PMID 28514442, 33961781]; HNF4A (BIND) [PMID 14988562]; HSPA8 (IntAct/BioGRID) [PMID 28514442]; IDH3B (BioGRID) [PMID 33961781]; IL13RA2 (IntAct) [PMID 23972995, 27629921, 28143526]; KLF6 (BioGRID) [PMID 25230316]; LGALS3 (IntAct) [PMID 29427412]; MTRF1L (IntAct/BioGRID) [PMID 26186194, 28514442, 33961781]; NFIX (IntAct) [PMID 21953450]; NUMBL (BIND) [PMID 15688292]; PPIA (BIND) [PMID 15688292]; PRSS23 (BioGRID) [PMID 33961781]; RHBDD1 (BioGRID) [PMID 33961781]; RIGI (BioGRID) [PMID 32513696]; STAT3 (IntAct) [PMID 21953450]; TMEM219 (IntAct) [PMID 27629921]; TRIM67 (BioGRID) [PMID 36215168]; UBLCP1 (BioGRID) [PMID 33961781].